Organism: Homo sapiens
Source: Harmonizome dataset Tabula Sapiens Gene-Cell Associations
Set type: cell type
Association: gene-cell type associations by differential expression of gene across cell types
Measurement: gene expression by RNA-seq

Genes (100):
- TRIM58 (tripartite motif containing 58)
- HBA2 (hemoglobin subunit alpha 2)
- HBA1 (hemoglobin subunit alpha 1)
- SNCA (synuclein alpha)
- BPGM (bisphosphoglycerate mutase)
- GMPR (guanosine monophosphate reductase)
- TMCC2 (transmembrane and coiled-coil domain family 2)
- RUNDC3A (RUN domain containing 3A)
- ALAS2 (5'-aminolevulinate synthase 2)
- DCAF12 (DDB1 and CUL4 associated factor 12)
- SLC25A39 (solute carrier family 25 member 39)
- HBQ1 (hemoglobin subunit theta 1)
- HBG2 (hemoglobin subunit gamma 2)
- PHOSPHO1 (phosphoethanolamine/phosphocholine phosphatase 1)
- GYPB (glycophorin B (MNS blood group))
- FECH (ferrochelatase)
- RHD (Rh blood group D antigen)
- SLC4A1 (solute carrier family 4 member 1 (Diego blood group))
- OSBP2 (oxysterol binding protein 2)
- SLC25A37 (solute carrier family 25 member 37)
- FBXO7 (F-box protein 7)
- EPB42 (erythrocyte membrane protein band 4.2)
- PAGE2B (PAGE family member 2B)
- HEMGN (hemogen)
- IFIT1B (interferon induced protein with tetratricopeptide repeats 1B)
- AHSP (alpha hemoglobin stabilizing protein)
- MKRN1 (makorin ring finger protein 1)
- RBM38 (RNA binding motif protein 38)
- HBZ (hemoglobin subunit zeta)
- CR1L (complement C3b/C4b receptor 1 like)
- TMEM86B (transmembrane protein 86B)
- LYL1 (LYL1 basic helix-loop-helix family member)
- RHCE (Rh blood group CcEe antigens)
- GLRX5 (glutaredoxin 5)
- R3HDM4 (R3H domain containing 4)
- ADIPOR1 (adiponectin receptor 1)
- MAP2K3 (mitogen-activated protein kinase kinase 3)
- STRADB (STE20 related adaptor beta)
- GYPC (glycophorin C (Gerbich blood group))
- E2F2 (E2F transcription factor 2)
- CA1 (carbonic anhydrase 1)
- NATD1 (N-acetyltransferase domain containing 1)
- MFSD2B (MFSD2 lysolipid transporter B, sphingolipid)
- UBB (ubiquitin B)
- FKBP8 (FKBP prolyl isomerase 8)
- BCL2L1 (BCL2 like 1)
- TMPRSS9 (transmembrane serine protease 9)
- BNIP3L (BCL2 interacting protein 3 like)
- RNF10 (ring finger protein 10)
- TANGO2 (transport and golgi organization 2 homolog)
- MIMS2 (mitochondrial inner membrane structural 2)
- GYPE (glycophorin E (MNS blood group))
- SIAH2 (siah E3 ubiquitin protein ligase 2)
- HBG1 (hemoglobin subunit gamma 1)
- KLF1 (KLF transcription factor 1)
- TSPO2 (translocator protein 2)
- PAGE2 (PAGE family member 2)
- GSPT1 (G1 to S phase transition 1)
- ANK1 (ankyrin 1)
- PITHD1 (PITH domain containing 1)
- SHISA7 (shisa family member 7)
- FAM117A (family with sequence similarity 117 member A)
- SMOX (spermine oxidase)
- SLFN14 (schlafen family member 14)
- TAL1 (TAL bHLH transcription factor 1, erythroid differentiation factor)
- ISCA1 (iron-sulfur cluster assembly 1)
- CDC34 (cell division cycle 34, ubiquitin conjugating enzyme)
- TCP11L2 (t-complex 11 like 2)
- YPEL4 (yippee like 4)
- VCF1 (VCP nuclear cofactor family member 1)
- MXI1 (MAX interactor 1, dimerization protein)
- XK (X-linked Kx blood group antigen, Kell and VPS13A binding protein)
- FBXO9 (F-box protein 9)
- EPB41 (erythrocyte membrane protein band 4.1)
- HMBS (hydroxymethylbilane synthase)
- ASCC2 (activating signal cointegrator 1 complex subunit 2)
- SMIM1 (small integral membrane protein 1 (Vel blood group))
- CCNDBP1 (cyclin D1 binding protein 1)
- OR2W3 (olfactory receptor family 2 subfamily W member 3)
- DPM2 (dolichyl-phosphate mannosyltransferase subunit 2, regulatory)
- YOD1 (YOD1 deubiquitinase)
- CMPK2 (cytidine/uridine monophosphate kinase 2)
- PIP4K2A (phosphatidylinositol-5-phosphate 4-kinase type 2 alpha)
- TSPAN5 (tetraspanin 5)
- BLVRB (biliverdin reductase B)
- HAGH (hydroxyacylglutathione hydrolase)
- RANBP10 (RAN binding protein 10)
- SRRD (SRR1 domain containing)
- JAZF1 (JAZF zinc finger 1)
- TRIM10 (tripartite motif containing 10)
- NFE2 (nuclear factor, erythroid 2)
- YPEL3 (yippee like 3)
- MBNL3 (muscleblind like splicing regulator 3)
- GUK1 (guanylate kinase 1)
- NCOA4 (nuclear receptor coactivator 4)
- RFESD (Rieske Fe-S domain containing)
- YBX3 (Y-box binding protein 3)
- PSMF1 (proteasome inhibitor subunit 1)
- TBCEL (tubulin folding cofactor E like)
- BSG (basigin (Ok blood group))

Set: Blood-erythrocyte
erythrocyte from blood associated with CL_0000232 (Tabula Sapiens)
